Cancer Gene Census, fusion genes
Homo sapiens, COSMIC

Genes (373):
- ACKR3 (atypical chemokine receptor 3): tier 1; lipoma; partners HMGA2
- BIRC3: tier 1; CLL, MALT, MCL, MM; partners MALT1
- TPR: tier 1; papillary thyroid, NSCLC; partners NTRK1, ALK
- GMPS: tier 2; AML; partners KMT2A
- ELK4: tier 1; prostate; partners SLC45A3
- PAX8: tier 1; follicular thyroid; partners PPARG
- CDX2: tier 1; AML; partners ETV6
- ZBTB16: tier 1; APL; partners RARA
- MYH11: tier 1; AML; partners CBFB
- NF1: tier 1; neurofibroma, glioma; neurofibromatosis type 1
- PLAG1 (PLAG1 zinc finger): tier 1; salivary adenoma, lipoblastoma; partners TCEA1, LIFR, CTNNB1, CHCHD7, COL1A2, HAS2
- RBM15: tier 1; acute megakaryocytic leukaemia; partners MKL1
- LMO2: tier 1; T-ALL; partners TRD
- SS18: tier 1; synovial sarcoma; partners SSX1,  SSX2, SSX4
- SH3GL1: tier 1; AL; partners KMT2A
- NUTM2D: tier 1; endometrial stromal sarcoma; partners YWHAE
- NIN: tier 1; MPN; partners PDGFRB
- TEC: tier 2; myxoid chondrosarcoma
- RPL22: tier 1; AML, CML; partners RUNX1
- ZNF331: tier 1; follicular thyroid adenoma; partners ?
- SUZ12: tier 1; endometrial stromal tumour; partners JAZF1
- PDGFB: tier 1; DFSP; partners COL1A1
- BCL11B (BCL11 transcription factor B): tier 1; T-ALL; partners TLX3
- HLA-A: tier 1; Spitzoid tumour; partners ROS1
- TRD: tier 1; T-cell leukaemia; partners TAL1, HOX11, TLX1, LMO1, LMO2, RANBP17
- TPM3 (tropomyosin 3): tier 1; papillary thyroid, ALCL, NSCLC, Spitzoid tumour; partners NTRK1, ALK, ROS1
- CTNNA1: tier 2; AML, MDS, cutaneous melanoma; Hereditary Diffuse Gastric Cancer Syndrome; partners RAF1
- NRG1: tier 1; NSCLC; partners CD74
- MLLT11: tier 1; ALL; partners KMT2A
- BCR (BCR activator of RhoGEF and GTPase): tier 1; CML, ALL, AML; partners ABL1,  FGFR1, JAK2
- ETV4: tier 1; Ewing sarcoma, prostate carcinoma; partners EWSR1, TMPRSS2, DDX5, KLK2, CANT1
- ESR1: tier 1; breast
- JAK2: tier 1; ALL, AML, MPN,  CML; partners ETV6, PCM1, BCR
- TAF15: tier 1; extraskeletal myxoid chondrosarcoma, ALL; partners NR4A3, CHN1, ZNF384
- HOXC13: tier 1; AML; partners NUP98
- RNF213: tier 1; ALCL; partners ALK
- CTNNB1 (catenin beta 1): tier 1; colorectal, ovarian,  hepatoblastoma, pleomorphic salivary gland adenoma, other tumour types; partners PLAG1
- ASPSCR1: tier 1; alveolar soft part sarcoma; partners TFE3
- ABL2: tier 1; AML; partners ETV6
- MAF: tier 1; MM; partners IGH
- BCOR: tier 1; retinoblastoma, AML, APL (translocation); partners RARA
- OMD: tier 2; aneurysmal bone cyst; partners USP6
- LRIG3: tier 1; NSCLC; partners ROS1
- HSP90AA1: tier 1; NHL; partners BCL6
- MYO5A: tier 1; Spitzoid tumour; partners ROS1
- PRCC: tier 1; papillary renal; partners TFE3
- TCEA1: tier 1; salivary adenoma; partners PLAG1
- CHST11: tier 2; B-CLL
- PDE4DIP (phosphodiesterase 4D interacting protein): tier 1; MPN; partners PDGFRB
- GOLGA5: tier 1; papillary thyroid, Spitzoid tumour; partners RET
- ETV5: tier 1; prostate; partners TMPRSS2, SCL45A3
- NSD3: tier 1; AML; partners NUP98
- SDC4: tier 1; NSCLC; partners ROS1
- NCOA4: tier 1; papillary thyroid; partners RET
- TRIM33: tier 1; papillary thyroid; partners RET
- TCF3: tier 1; pre B-ALL; partners PBX1, HLF, TFPT
- BCL11A: tier 1; B-CLL; partners IGH
- DDX10: tier 1; AML*; partners NUP98
- PER1: tier 1; AML, CMML; partners ETV6
- RHOH (ras homolog family member H): tier 1; NHL; partners BCL6
- MN1: tier 1; AML, MDS; partners ETV6
- PSIP1: tier 1; AML; partners NUP98
- DDX5: tier 1; prostate; partners ETV4
- TCF7L2: tier 1; colorectal; partners VTI1A
- BRAF: tier 1; melanoma, colorectal, papillary thyroid, borderline ovarian, NSCLC, cholangiocarcinoma, pilocytic astrocytoma, Spitzoid tumour, pancreas acinar carcinoma, melanocytic nevus, prostate, gastric; partners AKAP9, KIAA1549, CEP88, LSM14A, SND1, FCHSD1, SLC45A3, FAM131B, RNF130, CLCN6, MKRN1, GNAI1, AGTRAP
- CCND2: tier 1; NHL,CLL; partners IGL
- MAFB: tier 1; MM; partners IGH
- FAM131B: tier 2; pilocytic astrocytoma; partners BRAF
- EIF3E: tier 1; colorectal; partners RSPO3
- RABEP1: tier 1; CMML; partners PDGFRB
- HOXC11: tier 1; AML; partners NUP98
- CLP1: tier 2; AML; partners KMT2A
- BTG1: tier 1; B-CLL; partners MYC
- MALAT1: tier 2; renal cell carcinoma (childhood epithelioid), lung; partners TFEB
- SETBP1: tier 1; aCML, sAML, MDS/MPN-U, CMML, JMML; Schinzel-Giedion syndrome; partners NUP98
- NTRK1: tier 1; papillary thyroid, Spitzoid tumour; partners TPM3, TPR, TFG, TP53, LMNA
- KLK2: tier 1; prostate; partners ETV4
- FLI1: tier 1; Ewing sarcoma; partners EWSR1
- NCOA1: tier 1; alveolar rhabdomyosarcoma; partners PAX3
- SS18L1: tier 1; synovial sarcoma; partners SSX1
- CBL: tier 1; AML, JMML, MDS; partners KMT2A
- TLX1: tier 1; T-ALL; partners TRB, TRD
- NACA: tier 2; NHL; partners BCL6
- IKZF1 (IKAROS family zinc finger 1): tier 1; ALL, DLBCL; partners BCL6
- COL1A1: tier 1; DFSP, aneurysmal bone cyst; partners PDGFB, USP6
- HNRNPA2B1: tier 1; prostate; partners ETV1
- EP300: tier 1; colorectal, breast, pancreatic, AML, ALL, DLBCL; partners KMT2A, KAT6A
- RALGDS: tier 2; PMBL, Hodgkin lymphoma,; partners CIITA
- CD74: tier 1; NSCLC; partners ROS1, NRG1
- MLLT3: tier 1; ALL; partners KMT2A
- SNX29: tier 2; PMBL, Hodgkin lymphoma; partners CIITA
- SLC34A2: tier 1; NSCLC; partners ROS1
- PPARG: tier 1; follicular thyroid; partners PAX8
- BRD4: tier 1; lethal midline carcinoma of young people; partners NUTM1
- PIM1 (Pim-1 proto-oncogene, serine/threonine kinase): tier 1; NHL; partners BCL6
- MALT1: tier 1; MALT; partners BIRC3
- HOXA13: tier 1; AML; partners NUP98
- ABI1: tier 1; AML; partners KMT2A
- TET1: tier 1; AML; partners KMT2A
- CREB1: tier 1; clear cell sarcoma, angiomatoid fibrous histiocytoma; partners EWSR1
- MAML2: tier 1; salivary gland mucoepidermoid; partners CRTC3, CRTC1
- CIC: tier 1; oligodendroglioma, soft tissue sarcoma; partners DUX4L1, FOXO4
- STAT5B: tier 1; large granular lymphocytic leukaemia, skin basal cell, APL; partners RARA
- LCP1: tier 2; NHL; partners BCL6
- RARA: tier 1; APL; partners PML, ZBTB16, TRIM24, NUMA1, NPM1
- PCM1: tier 1; papillary thyroid, CML, MPN; partners RET, JAK2
- CNBP: tier 1; aneurysmal bone cyst; partners USP6
- PLEC (plectin): tier 2; breast carcinoma; partners ENPP2
- TFRC: tier 2; NHL; partners BCL6
- MLLT10: tier 1; AL; partners KMT2A, PICALM, CDK6
- S100A7: tier 2; melanoma, T-cell lymphoma; partners VAV1
- DNAJB1: tier 1; fibrolamellar hepatocellular carcinoma; partners PRKACA
- CAMTA1: tier 1; epithelioid haemangioendothelioma; partners WWTR1
- TP53 (tumor protein p53): tier 1; breast, colorectal, lung, sarcoma, prostate, adrenocortical, glioma, Spitzoid tumour, multiple other tumour types; Li-Fraumeni syndrome; partners NTRK1
- NUTM2B: tier 1; endometrial stromal sarcoma; partners YWHAE
- PATZ1: tier 1; Ewing sarcoma; partners EWSR1
- GAS7: tier 1; AML*; partners KMT2A
- CARS1: tier 1; ALCL; partners ALK
- NCOA2: tier 1; AML, chondrosarcoma, rhabdomyosarcoma; partners KAT6A, HEY1
- ARHGAP26: tier 1; AML, MDS; partners KMT2A
- GLI1: tier 2; CRC, oesophagus cancer
- PDGFRB: tier 1; MPN, AML, CMML, CML; partners ETV6, TRIP11, HIP1, RABEP1, H4, NIN, SPECC1, PDE4DIP
- CBFA2T3: tier 1; AML; partners RUNX1, GLIS2
- EWSR1: tier 1; Ewing sarcoma, desmoplastic small round cell tumour , ALL, clear cell sarcoma, sarcoma, myoepithelioma, mesothelioma; partners FLI1, ERG, NR4A3, FEV, ATF1, ETV1, ETV4, WT1, ZNF384, CREB1, POU5F1,  PBX1, NFATC1, NFATC2, DDIT3, PATZ1, SMARCA5, SP3, ZNF444, YY1
- HIP1: tier 1; CMML, NSCLC; partners PDGFRB, ALK
- SRGAP3 (SLIT-ROBO Rho GTPase activating protein 3): tier 2; pilocytic astrocytoma; partners RAF1
- ETV1: tier 1; Ewing sarcoma, prostate; partners EWSR1, TMPRSS2, SLC45A3, HMGN2P46, HNRNPA2B1. ACSL3
- TMPRSS2: tier 1; prostate; partners ERG, ETV1, ETV4, ETV5
- CRTC1: tier 1; salivary gland mucoepidermoid; partners MAML2
- NCKIPSD: tier 2; ALL; partners KMT2A
- PAX5: tier 1; NHL, ALL, B-ALL; partners IGH, ETV6, PML, FOXP1, ZNF521, ELN
- CREBBP: tier 1; ALL, AML, DLBCL, B-NHL; partners KMT2A, MORF, KAT6A
- CLIP1: tier 1; Spitzoid tumour; partners ROS1
- BRD3: tier 1; lethal midline carcinoma of young people; partners NUTM1
- PAFAH1B2: tier 1; MLCLS; partners IGH
- FSTL3: tier 1; B-CLL; partners CCND1
- CREB3L1: tier 1; myxofibrosarcoma; partners FUS
- PTPRK: tier 1; colorectal; partners RSPO3
- POU5F1: tier 1; sarcoma; partners EWSR1
- BCL7A: tier 1; BNHL; partners MYC
- CCNB1IP1: tier 1; leiomyoma; partners HMGA2
- PRRX1: tier 1; AML; partners NUP98
- SEPTIN5: tier 2; AML; partners KMT2A
- CNTRL: tier 1; MPN, NHL; partners FGFR1
- MDS2: tier 2; MDS; partners ETV6
- FUS: tier 1; liposarcoma, AML, Ewing sarcoma, angiomatoid fibrous histiocytoma, fibromyxoid sarcoma; partners DDIT3, ERG, FEV, ATF1, CREB3L2, CREB3L1, NFATC2
- TFE3: tier 1; papillary renal, alveolar soft part sarcoma, renal; partners SFPQ, ASPSCR1, PRCC, NONO, CLTC
- HMGN2P46: tier 2; prostate; partners ETV1
- HOOK3: tier 1; papillary thyroid; partners RET
- NONO: tier 1; papillary renal; partners TFE3
- SLC45A3: tier 1; prostate; partners ETV1, ETV5, ELK4, ERG, BRAF
- WIF1: tier 1; pleomorphic salivary gland adenoma; partners HMGA2
- VAV1 (vav guanine nucleotide exchange factor 1): tier 2; T-cell lymphoma; partners THAP4, MYO1F, S100A7
- CCDC6: tier 1; papillary thyroid, CML, NSCLC; partners RET, PDGFRB
- DEK: tier 1; AML; partners NUP214
- PAX7: tier 1; alveolar rhabdomyosarcoma; partners FOXO1
- TAL1: tier 1; lymphoblastic leukaemia/biphasic; partners TRD, STIL
- DCTN1: tier 1; inflammatory myofibroblastic tumour, Spitzoid tumour; partners ALK, ROS1
- SSX2: tier 1; synovial sarcoma; partners SS18
- RUNX1: tier 1; AML, pre B-ALL, T-ALL; partners RPL22, MECOM, CBFA2T3, RUNX1T1, ETV6, AFF3
- TCF12 (transcription factor 12): tier 1; extraskeletal myxoid chondrosarcoma; partners NR4A3
- FGFR1: tier 1; MPN, NHL, salivary adenoma; partners BCR, FOP, ZMYM2, CNTRL, PLAG1
- FOXO1: tier 1; alveolar rhabdomyosarcoma; partners PAX3, PAX7
- TCL1A: tier 1; T-CLL; partners TRA
- STAT6: tier 1; solitary fibrous tumour, meningeal haemangiopericytoma; partners NAB2
- ITK: tier 1; peripheral T-cell lymphoma; partners SYK
- SSX1: tier 1; synovial sarcoma; partners SS18
- RMI2: tier 1; PMBL, Hodgkin lymphoma; partners CIITA
- ARNT (aryl hydrocarbon receptor nuclear translocator): tier 1; AML; partners ETV6
- FEV (FEV transcription factor, ETS family member): tier 1; Ewing sarcoma; partners EWSR1,  FUS
- MLF1: tier 1; AML; partners NPM1
- PRDM16: tier 1; MDS, AML; partners MECOM
- RANBP2: tier 1; inflammatory myofibroblastic tumour; partners ALK
- FHIT: tier 1; pleomorphic salivary gland adenoma; partners HMGA2
- USP9X (ubiquitin specific peptidase 9 X-linked): tier 2; colon carcinoma; partners ERAS
- BCL2: tier 1; NHL, CLL; partners IGH
- RSPO2: tier 1; colorectal; partners EIF3E
- SEPTIN6: tier 2; AML; partners KMT2A
- IRF4: tier 1; MM; partners IGH
- PRKD1: tier 2; cribriform adenocarcinoma of the minor salivary glands, polymorphous adenocarcinoma of the minor salivary glands; partners PRKAR2A, SNX9
- ATIC: tier 1; ALCL; partners ALK
- LPP: tier 1; lipoma, leukaemia; partners HMGA2, KMT2A, C12orf9
- FGFR3: tier 1; bladder, MM, T-cell lymphoma; partners IGH, ETV6
- HGF: tier 1; breast cancer, lung cancer, multiple myeloma; partners CACNA2D1
- ACSL3: tier 1; prostate; partners ETV1
- NTRK2: tier 1; colorectal cancer, ganglioglioma, glioma, HNSCC, lung adenocarcinoma; partners AFAP1, AGBL4, BCR, MUC2, NACC2, PAN3, QK1, SLMAP, SQSTM1, TRIM24, VCL
- TFPT: tier 2; pre-B ALL; partners TCF3
- FOXO3: tier 1; AL; partners KMT2A
- IL2: tier 1; intestinal T-cell lymphoma; partners TNFRSF17
- EBF1 (EBF transcription factor 1): tier 1; lipoma; partners HMGA2
- CRLF2: tier 1; B-ALL, Downs associated ALL; partners P2RY8, IGH
- GPHN: tier 1; AL; partners KMT2A
- NFKB2: tier 1; B-NHL; partners IGH
- MRTFA: tier 1; acute megakaryocytic leukaemia; partners RBM15
- PAX3: tier 1; alveolar rhabdomyosarcoma; partners FOXO1, NCOA1, NCOA2
- RAF1: tier 1; pilocytic astrocytoma, prostate; partners SRGAP3, ESRP1
- EIF4A2: tier 1; NHL; partners BCL6
- KDM5A: tier 1; AML; partners NUP98
- WWTR1: tier 1; epithelioid haemangioendothelioma; partners CAMTA1
- GOPC: tier 1; glioblastoma, cholangiocarcinoma, borderline ovarian; partners ROS1
- HMGA1: tier 1; microfollicular thyroid adenoma, various benign mesenchymal tumours; partners ?
- PDCD1LG2: tier 1; PMBL, Hodgkin lymphoma; partners CIITA
- TNRC18: tier 2; paediatric AML, promyelocytic leukaemia; partners HOXA9, IKZF1, RARA, XPO1
- TOP1: tier 1; AML*; partners NUP98
- EZR: tier 1; NSCLC; partners ROS1
- RPN1: tier 1; AML; partners MECOM
- BCL6: tier 1; NHL, CLL; partners IG loci, ZNFN1A1, LCP1, PIM1, TFRC, CIITA, NACA, HSPCB, HSP90AA1, HIST1H4I, IL21R,  POU2AF1, RHOH, EIF4A2, SRSF3
- THRAP3: tier 2; aneurysmal bone cyst; partners USP6
- COL3A1: tier 2; lipoblastoma; partners PLAG1
- H4C9: tier 1; NHL; partners BCL6
- CREB3L2: tier 1; fibromyxoid sarcoma; partners FUS
- ERG: tier 1; Ewing sarcoma, prostate, AML; partners EWSR1, TMPRSS2, ELF4, FUS, HERPUD1, NDRG1
- YAP1: tier 1; cervical carcinoma, glioblastoma, meningioma; partners MAML2
- MTCP1: tier 1; T cell prolymphocytic leukaemia; partners TRA
- COX6C: tier 2; uterine leiomyoma; partners HMGA2
- USP6: tier 1; aneurysmal bone cyst; partners COL1A1, CDH11, CNBP, OMD, THRAP3
- KMT2A (lysine methyltransferase 2A): tier 1; AML, ALL; partners KMT2A, MLLT1, AFF1, MLLT3, MLLT4, FOXO4, MLLT10, MLLT6, ELL, EPS15, MLLT11, CREBBP, SH3GL1, FNBP1, SEPT5, SEPT9, GPHN, GMPS, ABI1, ARHGEF12, GAS7, FOXO3, AFF3, TET1, SEPT6, LPP, RUNX1T1, ARHGAP26, EP300, PICALM, CLP1, PRRC1, DAB2IP, MAPRE1, KIAA1524, SEPT2, SARNP, ZFYVE19, TOP3A, CASC5, EEFSEC, FRYL, SORBS2, ABI2, LASP1, CASP8AP2, AFF4, NRIP3, NCKIPSD, CBL, ACTN4, PDS5A, CT45A2, MYO1F, KIAA0284, BTBD18
- SFPQ: tier 1; papillary renal; partners TFE3
- MYH9: tier 1; ALCL; partners ALK
- SRSF3: tier 1; follicular lymphoma; partners BCL6
- STIL: tier 1; T-ALL; partners TAL1
- HOXA9: tier 1; AML*; partners NUP98, MSI2
- ERBB2: tier 1; breast, ovarian, other tumour types, NSCLC, gastric
- NAB2: tier 1; solitary fibrous tumour, meningeal haemangiopericytoma; partners STAT6
- RUNX1T1: tier 1; AML; partners KMT2A, RUNX1
- DDIT3: tier 1; liposarcoma; partners FUS, EWSR1
- CDK6: tier 1; ALL; partners MLLT10
- VTI1A: tier 2; colorectal; partners TCF7L2
- HSP90AB1: tier 1; NHL; partners BCL6
- CEP43: tier 1; MPN, NHL; partners FGFR1
- TRIM24: tier 1; APL; partners RARA
- MSN: tier 1; ALCL; partners ALK
- AKAP9 (A-kinase anchoring protein 9): tier 2; papillary thyroid; partners BRAF
- LHFPL6: tier 2; lipoma; partners HMGA2
- IGH: tier 1; MM, Burkitt lymphoma, NHL, CLL, B-ALL, MALT, MLCLS; partners MYC, FGFR3, PAX5, FCRL4, IRF4, CCND1, BCL9, BCL8, BCL6, BCL2, BCL3, BCL10, BCL11A. LHX4, DDX6, NFKB2, PAFAH1B2, PCSK7, CRLF2
- SET: tier 1; T-ALL; partners NUP214
- FGFR2: tier 1; gastric, NSCLC, endometrial
- KIF5B: tier 1; NSCLC, Spitzoid tumour; partners RET, ALK
- RAD51B: tier 1; lipoma, uterine leiomyoma; partners HMGA2
- TRB: tier 1; T-ALL; partners HOX11, LCK, NOTCH1, TAL2, LYL1
- IGL: tier 1; Burkitt lymphoma; partners BCL9, MYC, CCND2
- MNX1: tier 2; AML; partners ETV6
- ATF1: tier 1; malignant melanoma of soft parts, angiomatoid fibrous histiocytoma; partners EWSR1, FUS
- NUP214: tier 1; AML, T-ALL; partners DEK, SET, ABL1
- TLX3: tier 1; T-ALL; partners BCL11B
- MYC: tier 1; Burkitt lymphoma, amplified in other cancers, B-CLL; partners IGK, BCL5, BCL7A , BTG1, TRA, IGH
- TRIP11: tier 1; AML; partners PDGFRB
- EXT1: tier 1; multiple exostoses type 1
- HMGA2 (high mobility group AT-hook 2): tier 1; lipoma, leiomyoma, pleomorphic salivary gland adenoma; partners LHFP, RAD51B, LPP, COX6C, ACKR3, NFIB, ALDH2, CCNB1IP1, EBF1, WIF1, FHIT
- HEY1: tier 1; mesenchymal chondrosarcoma; partners NCOA2
- TRA: tier 1; T-ALL; partners ATL, OLIG2, MYC, TCL1A, TCL6, MTCP1, TCL6
- WDCP: tier 1; colorectal; partners ALK
- ERC1: tier 1; papillary thyroid, Spitzoid tumour; partners RET, ROS1
- FOXO4: tier 1; AL, soft tissue sarcoma; partners KMT2A, CIC
- ZNF384: tier 1; ALL; partners EWSR1, TAF15
- AFF4: tier 1; ALL; partners KMT2A
- MYB (MYB proto-oncogene, transcription factor): tier 1; adenoid cystic carcinoma; partners NFIB
- PML: tier 1; APL, ALL; partners RARA, PAX5
- MLLT1: tier 1; AL; partners KMT2A
- LASP1: tier 1; AML; partners KMT2A
- ZMYM2: tier 1; MPN, NHL; partners FGFR1
- NSD2: tier 1; MM; partners IGH
- PIERCE2: tier 2; PMBL, Hodgkin lymphoma; partners CIITA
- NSD1: tier 1; AML; partners NUP98
- TPM4: tier 1; ALCL; partners ALK
- ELF4: tier 1; AML; partners ERG
- DDX6: tier 1; B-NHL; partners IGH
- PDGFRA: tier 1; GIST, idiopathic hypereosinophilic syndrome, paediatric glioblastoma; familial gastrointestinal stromal tumour; partners FIP1L1
- NTRK3: tier 1; congenital fibrosarcoma, secretory breast; partners ETV6
- ZNF521: tier 1; ALL; partners PAX5
- EPS15 (epidermal growth factor receptor pathway substrate 15): tier 1; ALL; partners KMT2A
- ARID1A: tier 1; clear cell ovarian carcinoma, RCC, breast; partners MAST2
- FNBP1: tier 2; AML; partners KMT2A
- HLF: tier 1; ALL; partners TCF3
- ALDH2: tier 2; leiomyoma; partners HMGA2
- BCL3: tier 1; CLL; partners IGH
- NR4A3: tier 1; extraskeletal myxoid chondrosarcoma; partners EWSR1, TAF15, TCF12, TFG
- NPM1: tier 1; NHL, APL, AML; partners ALK, RARA, MLF1
- HOXD13: tier 1; AML*; partners NUP98
- KDSR: tier 1; B-NHL; partners IGK
- POU2AF1 (POU class 2 homeobox associating factor 1): tier 1; NHL; partners BCL6
- MLLT6: tier 1; AL; partners KMT2A
- KAT6B: tier 1; AML, leiomyoma; partners CREBBP, KANSL1
- NUMA1: tier 1; APL; partners RARA
- LYL1: tier 1; T-ALL; partners TRB
- ACSL6: tier 2; AML, AEL; partners ETV6
- LYN: tier 2; DLBCL, B-ALL, MPN; partners ETV6, GATAD2A, NCOR1
- FIP1L1: tier 1; idiopathic hypereosinophilic syndrome; partners PDGFRA
- IGK: tier 1; Burkitt lymphoma, B-NHL; partners MYC, KDSR
- MSI2: tier 1; CML; partners HOXA9
- BIRC6: tier 2; melanoma, gastric adenocarcinoma, lung adenocarcinoma; partners ALK
- IL21R: tier 1; NHL; partners BCL6
- IKZF3 (IKAROS family zinc finger 3): tier 1; B-ALL, CLL, breast cancer, colorectal cancer; partners NAGLU, VAPB
- AFDN: tier 1; AL; partners KMT2A
- COL2A1: tier 1; chondrosarcoma, enchondroma; partners GMEB1, LINC00513, LOC101927502, PPP1R42, TANC2, TMEM106C
- CLTC: tier 1; ALCL, renal; partners ALK, TFE3
- FOXP1: tier 1; ALL; partners PAX5
- PLCG1: tier 1; angiosarcoma
- ALK: tier 1; ALCL, NSCLC, neuroblastoma, inflammatory myofibroblastic tumour, Spitzoid tumour; familial neuroblastoma; partners NPM1, TPM3, TFG, TPM4, ATIC, CLTC, MSN, RNF213, CARS, EML4, KIF5B, C2orf22, DCTN1, HIP1, TPR, RANBP2, PPFIBP1, SEC31A, STRN, VCL, C2orf44, KLC1
- JAZF1: tier 2; endometrial stromal tumour; partners SUZ12
- MUC1: tier 1; B-NHL; partners IGH
- CIITA: tier 1; PMBL, Hodgkin lymphoma; partners C15orf55, CD274, PDCD1LG2, RALGDS, RUNDC2A, RMI2, BCL6
- RSPO3: tier 1; colorectal; partners PTPRK
- SYK (spleen associated tyrosine kinase): tier 1; MDS, peripheral T-cell lymphoma; partners ETV6, ITK
- SHTN1: tier 2; Spitzoid tumour; partners ROS1
- PWWP2A: tier 2; Spitzoid tumour; partners ROS1
- BCL10 (BCL10 immune signaling adaptor): tier 1; MALT; partners IGH
- CD274: tier 1; PMBL, Hodgkin lymphoma; partners CIITA
- SPECC1: tier 2; JMML; partners PDGFRB
- SEPTIN9: tier 2; AML*; partners KMT2A
- EML4: tier 1; NSCLC; partners ALK
- TNFRSF17: tier 1; intestinal T-cell lymphoma; partners IL2
- HERPUD1: tier 1; prostate; partners ERG
- BCL9: tier 1; B-ALL; partners IGH, IGL
- SOS1: tier 1; lung adenocarcinoma, follicular thyroid adenoma; partners ALK
- PICALM: tier 1; T-ALL, AML; partners MLLT10, KMT2A
- LMO1: tier 1; T-ALL, neuroblastoma; partners TRD
- ROS1: tier 1; glioblastoma, NSCLC, Spitzoid tumour, cholangiocarcinoma, borderline ovarian; partners GOPC, SDC4, SLC34A2, EZR, LRIG3, HLA-A, MYO5A, PPFIBP1, ERC1, CLIP1, TPM3, ZCCHHC8, KIAA1598, PWWP2A
- CEP89: tier 2; Spitzoid tumour; partners BRAF
- HOXA11: tier 1; CML; partners NUP98
- YWHAE: tier 1; endometrial stromal sarcoma; partners NUTM2A, NUTM2B
- NUP98: tier 1; AML; partners HOXA9, NSD1, WHSC1L1, DDX10, TOP1, HOXD13, PRRX1, HOXA13, HOXD11, HOXA11, RAP1GDS1, HOXC11
- CANT1: tier 1; prostate; partners ETV4
- TFEB: tier 1; renal cell carcinoma (childhood epithelioid); partners ALPHA
- NFIB: tier 1; adenoid cystic carcinoma, lipoma; partners MYB, HGMA2
- NUTM1 (NUT midline carcinoma family member 1): tier 1; lethal midline carcinoma; partners BRD3, BRD4
- TFG: tier 1; papillary thyroid, ALCL, NSCLC, extraskeletal myxoid chondrosarcoma; partners NTRK1, ALK, NR4A3
- FCGR2B: tier 1; ALL; partners ?
- WT1: tier 1; Wilms tumour, desmoplastic small round cell tumour; Denys-Drash syndrome, Frasier syndrome, familial Wilms tumour; partners EWSR1
- TBL1XR1: tier 1; splenic marginal zone lymphoma, primary central nervous system lymphoma, colorectal carcinoma, gallbladder carcinoma
- AFF1: tier 1; AL; partners KMT2A
- STRN: tier 1; anaplastic thyroid, papillary thyroid, lung; partners ALK
- NDRG1: tier 1; prostate; partners ERG
- SSX4: tier 1; synovial sarcoma; partners SS18
- HOXD11 (homeobox D11): tier 1; AML; partners NUP98
- ELL: tier 1; AL; partners KMT2A
- TRIM27: tier 1; papillary thyroid; partners RET
- SND1: tier 1; pancreas acinar carcinoma; partners BRAF
- FOXR1: tier 2; neuroblastoma
- CHCHD7: tier 1; salivary adenoma; partners PLAG1
- CCND3: tier 1; MM; partners IGH
- ELN: tier 2; B-ALL; partners PAX5
- TAL2: tier 1; T-ALL; partners TRB
- NFATC2 (nuclear factor of activated T cells 2): tier 1; Ewing sarcoma; partners EWSR1
- P2RY8: tier 1; B-ALL, Down syndrome associated ALL; partners CRLF2
- KIAA1549 (KIAA1549): tier 2; pilocytic astrocytoma; partners BRAF
- ETV6: tier 1; congenital fibrosarcoma, multiple different leukaemia and lymphoma tumour types including ALL, secretory breast, MDS; partners NTRK3, RUNX1, PDGFRB, ABL1, MN1, ABL2, ACSL6, CHIC2, ARNT, JAK2, MECOM, CDX2, RNF217-AS1, MNX1, MDS2, PER1, SYK, TTL, FGFR3, PAX5
- RAP1GDS1: tier 1; T-ALL; partners NUP98
- FCRL4: tier 1; B-NHL; partners IGH
- ZCCHC8: tier 2; Spitzoid tumour; partners ROS1
- CDH11: tier 1; aneurysmal bone cyst; partners USP6
- ABL1: tier 1; CML, ALL, T-ALL; partners BCR, ETV6, NUP214
- KAT6A: tier 1; AML; partners CREBBP, NCOA2, EP300
- KTN1: tier 1; papillary thyroid; partners RET
- CLTCL1: tier 1; ALCL; partners ?
- LIFR: tier 1; salivary adenoma; partners PLAG1
- MECOM: tier 1; AML, CML, MDS; partners RUNX1, ETV6, PRDM16, RPN1
- CHIC2: tier 2; AML; partners ETV6
- CCND1: tier 1; CLL, B-ALL, breast; partners IGH, FSTL3
- CBFB: tier 1; AML; partners MYH11
- PRKAR1A (protein kinase cAMP-dependent type I regulatory subunit alpha): tier 1; papillary thyroid; Carney complex; partners RET
- LCK: tier 1; T-ALL; partners TRB
- PBX1: tier 1; pre B-ALL, myoepithelioma; partners TCF3, EWSR1
- OLIG2: tier 1; T-ALL; partners TRA
- PPFIBP1: tier 1; Spitzoid tumour, inflammatory myofibroblastic tumour; partners ROS1, ALK
- NOTCH1: tier 1; T-ALL, breast, bladder, skin SCC, lung SCC, head and neck SCC; partners TRB, SEC16A, GABBR2
- ARHGEF12: tier 1; AML; partners KMT2A
- LMNA: tier 1; Spitzoid tumour; partners NTRK1
- KNL1: tier 1; AML; partners KMT2A
- LSM14A: tier 2; Spitzoid tumour; partners BRAF
- RET: tier 1; medullary thyroid, papillary thyroid, pheochromocytoma, NSCLC, Spitzoid tumour; multiple endocrine neoplasia 2A/2B; partners H4, PRKAR1A, NCOA4, PCM1, GOLGA5, TRIM33, KTN1, TRIM27, HOOK3, KIF5B, CCDC6
- CRTC3: tier 1; salivary gland mucoepidermoid; partners MAML2
- AFF3: tier 1; ALL, T-ALL; partners KMT2A, RUNX1
